Organism: Homo sapiens
Source: miEAA, miRTarBase mature

microRNAs (1):
- hsa-miR-155-5p

microRNA set: CSNK1A1L
